Sigmodon hispidus: curated Gene Ontology annotations
Source: UniProt-GOA
Evidence codes: ISS sequence or structural similarity

ATP hydrolysis activity (molecular function, GO:0016887)
- ACTB (Actin, cytoplasmic 1): enables, ISS

DNA-binding transcription factor activity, RNA polymerase II-specific (molecular function, GO:0000981)
- IRF2 (Interferon regulatory factor 2): enables, ISS

NADH dehydrogenase (ubiquinone) activity (molecular function, GO:0008137)
- MT-ND3 (NADH-ubiquinone oxidoreductase chain 3): enables, ISS
- MT-ND4L (NADH-ubiquinone oxidoreductase chain 4L): enables, ISS

copper ion binding (molecular function, GO:0005507)
- PRNP (Major prion protein): enables, ISS

protein binding (molecular function, GO:0005515)
- Tgfb1 (Transforming growth factor beta-1 proprotein): enables, ISS

type I transforming growth factor beta receptor binding (molecular function, GO:0034713)
- Tgfb1: enables, ISS

type II transforming growth factor beta receptor binding (molecular function, GO:0005114)
- Tgfb1: enables, ISS

type III transforming growth factor beta receptor binding (molecular function, GO:0034714)
- Tgfb1: enables, ISS

ATP biosynthetic process (biological process, GO:0006754)
- Tgfb1: involved in, ISS

G protein-coupled receptor signaling pathway (biological process, GO:0007186)
- CCL5 (C-C motif chemokine 5): involved in, ISS

cell-cell junction organization (biological process, GO:0045216)
- Tgfb1: involved in, ISS

cellular response to transforming growth factor beta stimulus (biological process, GO:0071560)
- Tgfb1: involved in, ISS

chemokine-mediated signaling pathway (biological process, GO:0070098)
- CCL5: involved in, ISS

chondrocyte differentiation (biological process, GO:0002062)
- Tgfb1: involved in, ISS

extracellular matrix assembly (biological process, GO:0085029)
- Tgfb1: involved in, ISS

extrinsic apoptotic signaling pathway (biological process, GO:0097191)
- Tgfb1: involved in, ISS

hematopoietic progenitor cell differentiation (biological process, GO:0002244)
- Tgfb1: involved in, ISS

hyaluronan catabolic process (biological process, GO:0030214)
- Tgfb1: involved in, ISS

mitochondrial electron transport, NADH to ubiquinone (biological process, GO:0006120)
- MT-ND3: involved in, ISS

negative regulation of DNA-templated transcription (biological process, GO:0045892)
- Tgfb1: involved in, ISS

negative regulation of blood vessel endothelial cell migration (biological process, GO:0043537)
- Tgfb1: involved in, ISS

negative regulation of cell cycle (biological process, GO:0045786)
- Tgfb1: involved in, ISS

negative regulation of cell growth (biological process, GO:0030308)
- Tgfb1: involved in, ISS

negative regulation of cell population proliferation (biological process, GO:0008285)
- Tgfb1: involved in, ISS

negative regulation of cell-cell adhesion mediated by cadherin (biological process, GO:2000048)
- Tgfb1: involved in, ISS

negative regulation of epithelial cell proliferation (biological process, GO:0050680)
- Tgfb1: involved in, ISS

negative regulation of fat cell differentiation (biological process, GO:0045599)
- Tgfb1: involved in, ISS

negative regulation of gene expression (biological process, GO:0010629)
- Tgfb1: involved in, ISS

negative regulation of hyaluronan biosynthetic process (biological process, GO:1900126)
- Tgfb1: involved in, ISS

negative regulation of macrophage cytokine production (biological process, GO:0010936)
- Tgfb1: involved in, ISS

negative regulation of myoblast differentiation (biological process, GO:0045662)
- Tgfb1: involved in, ISS

negative regulation of skeletal muscle tissue development (biological process, GO:0048642)
- Tgfb1: involved in, ISS

negative regulation of type I interferon production (biological process, GO:0032480)
- IRF2: involved in, ISS

phosphate-containing compound metabolic process (biological process, GO:0006796)
- Tgfb1: involved in, ISS

positive regulation of SMAD protein signal transduction (biological process, GO:0060391)
- Tgfb1: involved in, ISS

positive regulation of blood vessel endothelial cell migration (biological process, GO:0043536)
- Tgfb1: involved in, ISS

positive regulation of cell migration (biological process, GO:0030335)
- Tgfb1: involved in, ISS

positive regulation of cell population proliferation (biological process, GO:0008284)
- Tgfb1: involved in, ISS

positive regulation of chemotaxis (biological process, GO:0050921)
- Tgfb1: involved in, ISS

positive regulation of collagen biosynthetic process (biological process, GO:0032967)
- Tgfb1: involved in, ISS

positive regulation of epidermal growth factor receptor signaling pathway (biological process, GO:0045742)
- Tgfb1: acts upstream of, ISS

positive regulation of epithelial to mesenchymal transition (biological process, GO:0010718)
- Tgfb1: involved in, ISS

positive regulation of fibroblast migration (biological process, GO:0010763)
- Tgfb1: involved in, ISS

positive regulation of interleukin-17 production (biological process, GO:0032740)
- Tgfb1: involved in, ISS

positive regulation of isotype switching to IgA isotypes (biological process, GO:0048298)
- Tgfb1: involved in, ISS

positive regulation of protein import into nucleus (biological process, GO:0042307)
- Tgfb1: involved in, ISS

positive regulation of protein metabolic process (biological process, GO:0051247)
- Tgfb1: involved in, ISS

positive regulation of protein-containing complex assembly (biological process, GO:0031334)
- Tgfb1: involved in, ISS

positive regulation of superoxide anion generation (biological process, GO:0032930)
- Tgfb1: involved in, ISS

positive regulation of transcription by RNA polymerase II (biological process, GO:0045944)
- Tgfb1: involved in, ISS

receptor catabolic process (biological process, GO:0032801)
- Tgfb1: involved in, ISS

regulation of insulin secretion (biological process, GO:0050796)
- CCL5: involved in, ISS

response to cholesterol (biological process, GO:0070723)
- Tgfb1: involved in, ISS

response to estradiol (biological process, GO:0032355)
- Tgfb1: involved in, ISS

response to progesterone (biological process, GO:0032570)
- Tgfb1: involved in, ISS

response to wounding (biological process, GO:0009611)
- Tgfb1: involved in, ISS

salivary gland morphogenesis (biological process, GO:0007435)
- Tgfb1: involved in, ISS

transforming growth factor beta receptor signaling pathway (biological process, GO:0007179)
- Tgfb1: involved in, ISS

Golgi apparatus (cellular component, GO:0005794)
- PRNP: located in, ISS

actin cytoskeleton (cellular component, GO:0015629)
- ACTB: located in, ISS

blood microparticle (cellular component, GO:0072562)
- Tgfb1: located in, ISS

cell surface (cellular component, GO:0009986)
- Tgfb1: located in, ISS

chromosome (cellular component, GO:0005694)
- IRF2: located in, ISS

cytoplasm (cellular component, GO:0005737)
- Tgfb1: located in, ISS

cytoskeleton (cellular component, GO:0005856)
- ACTB: located in, ISS

dense body (cellular component, GO:0097433)
- ACTB: located in, ISS

extracellular region (cellular component, GO:0005576)
- Tgfb1: located in, ISS
- IL12A (Interleukin-12 subunit alpha): located in, ISS
- IFNG (Interferon gamma): located in, ISS
- IL5 (Interleukin-5): located in, ISS

focal adhesion (cellular component, GO:0005925)
- ACTB: located in, ISS

membrane raft (cellular component, GO:0045121)
- PRNP: colocalizes with, ISS

mitochondrial inner membrane (cellular component, GO:0005743)
- MT-CYB (Cytochrome b): located in, ISS
- MT-ND3: located in, ISS
- MT-ND4L: located in, ISS

nucleus (cellular component, GO:0005634)
- Tgfb1: located in, ISS
- ACTB: located in, ISS
- IRF2: located in, ISS

plasma membrane (cellular component, GO:0005886)
- ACTB: located in, ISS
- PRNP: located in, ISS

protein-containing complex (cellular component, GO:0032991)
- ACTB: part of, ISS

respiratory chain complex I (cellular component, GO:0045271)
- MT-ND4L: part of, ISS
